articulation disorder
Homo sapiens, Rat Genome Database disease ontology annotations

A speech disorder that involves mispronouncing speech sounds by omitting, distorting, substituting, or adding sounds which can make speech difficult to understand.

Identifier: DOID:4186
Synonyms: articulation disorders; articulation impairment; developmental articulation disorder; developmental articulation disorders; disarticulation disorder; disarticulation disorders
Parent terms: is a speech disorder
Child terms with annotated genes: stuttering (7); Dysarthria (114)
Evidence codes: IAGP association of genotype and phenotype

Genes annotated directly (2):
- FOXP2 (forkhead box P2): IAGP PMID:20923434
- CNTNAP2 (contactin associated protein 2): susceptibility, IAGP PMID:25895914

Shown not to apply (1):
- FOXP2 : no association, IAGP PMID:20923434

Further genes annotated to more specific terms (120):
- C19orf12 (chromosome 19 open reading frame 12)
- FBN2 (fibrillin 2)
- SNAPC4 (small nuclear RNA activating complex polypeptide 4)
- LZTR1 (leucine zipper like post translational regulator 1)
- IRF2BPL (interferon regulatory factor 2 binding protein like)
- RTN4IP1 (reticulon 4 interacting protein 1)
- ABCA2 (ATP binding cassette subfamily A member 2)
- GNAL (G protein subunit alpha L)
- CLN5 (CLN5 lysosomal BMP synthase)
- ATP7B (ATPase copper transporting beta)
- METTL23 (methyltransferase 23, arginine)
- FITM2 (fat storage inducing transmembrane protein 2)
- HARS1 (histidyl-tRNA synthetase 1)
- SYNJ1 (synaptojanin 1)
- TWNK (twinkle mtDNA helicase)
- KMT2D (lysine methyltransferase 2D)
- SMC1A (structural maintenance of chromosomes 1A)
- ABCD4 (ATP binding cassette subfamily D member 4)
- CPLANE1 (ciliogenesis and planar polarity effector complex subunit 1)
- CHD2 (chromodomain helicase DNA binding protein 2)
- FA2H (fatty acid 2-hydroxylase)
- TMTC4 (transmembrane O-mannosyltransferase targeting cadherins 4)
- SKOR2 (SKI family transcriptional corepressor 2)
- NEB (nebulin)
- PRICKLE2 (prickle planar cell polarity protein 2)
- ANKRD11 (ankyrin repeat domain 11)
- PNPLA6 (patatin like domain 6, lysophospholipase)
- TBC1D24 (TBC1 domain family member 24)
- ATP1A3 (ATPase Na+/K+ transporting subunit alpha 3)
- SCN2A (sodium voltage-gated channel alpha subunit 2)
- ARMC3 (armadillo repeat containing 3)
- GNAO1 (G protein subunit alpha o1)
- PMPCB (peptidase, mitochondrial processing subunit beta)
- CDK5RAP2 (CDK5 regulatory subunit associated protein 2)
- SET (SET nuclear proto-oncogene)
- COQ8A (coenzyme Q8A)
- SPAST (spastin)
- SURF1 (SURF1 cytochrome c oxidase assembly factor)
- ECHS1 (enoyl-CoA hydratase, short chain 1)
- ALDH18A1 (aldehyde dehydrogenase 18 family member A1)
- SACS (sacsin molecular chaperone)
- TTC19 (tetratricopeptide repeat domain 19)
- TUBB4A (tubulin beta 4A class IVa)
- ADGRV1 (adhesion G protein-coupled receptor V1)
- MRE11 (MRE11 double strand break repair nuclease)
- CACNA1G (calcium voltage-gated channel subunit alpha1 G)
- ERCC4 (ERCC excision repair 4, endonuclease catalytic subunit)
- EIF2AK1 (eukaryotic translation initiation factor 2 alpha kinase 1)
- ACTB (actin beta)
- SPG7 (SPG7 matrix AAA peptidase subunit, paraplegin)
- STUB1 (STIP1 homology and U-box containing protein 1)
- KMT2A (lysine methyltransferase 2A)
- SCN8A (sodium voltage-gated channel alpha subunit 8)
- POLG (DNA polymerase gamma, catalytic subunit)
- SPOP (speckle type BTB/POZ protein)
- ATP13A2 (ATPase cation transporting 13A2)
- KCNC1 (potassium voltage-gated channel subfamily C member 1)
- EBF3 (EBF transcription factor 3)
- SLC17A5 (solute carrier family 17 member 5)
- MT-TK (mitochondrially encoded tRNA lysine)
- ELOVL5 (ELOVL fatty acid elongase 5)
- TAFAZZIN (tafazzin, phospholipid-lysophospholipid transacylase)
- F5 (coagulation factor V)
- MAPK8IP3 (mitogen-activated protein kinase 8 interacting protein 3)
- UNC13A (unc-13 homolog A)
- RYR1 (ryanodine receptor 1)
- RERE (arginine-glutamic acid dipeptide repeats)
- ATM (ATM serine/threonine kinase)
- KMT2B (lysine methyltransferase 2B)
- EIF2AK2 (eukaryotic translation initiation factor 2 alpha kinase 2)
- ACTL6A (actin like 6A)
- DMD (dystrophin)
- ELOVL4 (ELOVL fatty acid elongase 4)
- HTRA1 (HtrA serine peptidase 1)
- LRP5 (LDL receptor related protein 5)
- AARS2 (alanyl-tRNA synthetase 2, mitochondrial)
- CPT2 (carnitine palmitoyltransferase 2)
- RRM2B (ribonucleotide reductase regulatory TP53 inducible subunit M2B)
- NPC1 (NPC intracellular cholesterol transporter 1)
- FUS (FUS DNA/RNA binding protein)
- CAPN1 (calpain 1)
- SYNE1 (spectrin repeat containing nuclear envelope protein 1)
- CTNNB1 (catenin beta 1)
- AP4E1 (adaptor related protein complex 4 subunit epsilon 1)
- EFL1 (elongation factor like GTPase 1)
- TARDBP (TAR DNA binding protein)
- ABCA4 (ATP binding cassette subfamily A member 4)
- LAMA2 (laminin subunit alpha 2)
- MYORG (myogenesis regulating glycosidase)
- ADCY5 (adenylate cyclase 5)
- PRX (periaxin)
- RNASEH1 (ribonuclease H1)
- RAI1 (retinoic acid induced 1)
- PPP2R5C (protein phosphatase 2 regulatory subunit B'gamma)
- SYNCRIP (synaptotagmin binding cytoplasmic RNA interacting protein)
- PMPCA (peptidase, mitochondrial processing subunit alpha)
- NUS1 (NUS1 dehydrodolichyl diphosphate synthase subunit)
- PMM2 (phosphomannomutase 2)
- TANC2 (tetratricopeptide repeat, ankyrin repeat and coiled-coil containing 2)
- CHCHD10 (coiled-coil-helix-coiled-coil-helix domain containing 10)
- CACNA1A (calcium voltage-gated channel subunit alpha1 A)
- SETX (senataxin)
- KCNC3 (potassium voltage-gated channel subfamily C member 3)
- MYH7 (myosin heavy chain 7)
- NUDT2 (nudix hydrolase 2)
- ALS2 (alsin Rho guanine nucleotide exchange factor ALS2)
- THAP1 (THAP domain containing 1)
- POLR3B (RNA polymerase III subunit B)
- POLR3A (RNA polymerase III subunit A)
- ITPR1 (inositol 1,4,5-trisphosphate receptor type 1)
- PHIP (PHIP subunit of CUL4-Ring ligase complex)
- ARFGEF1 (ARF guanine nucleotide exchange factor 1)
- BDP1 (BDP1 general transcription factor IIIB subunit)
- SPG11 (SPG11 vesicle trafficking associated, spatacsin)
- TANGO2 (transport and golgi organization 2 homolog)
- SBDS (SBDS ribosome maturation factor)
- PDE8B (phosphodiesterase 8B)
- GNB1 (G protein subunit beta 1)
- RAB3A (RAB3A, member RAS oncogene family)
- FAM111B (FAM111 trypsin like peptidase B)
